Set: ubiquinone biosynthetic process
Species: Homo sapiens
Database: Harmonizome dataset GO Biological Process Annotations
Description: The chemical reactions and pathways resulting in the formation of ubiquinone, a lipid-soluble electron-transporting coenzyme. (Gene Ontology, GO_0006744)
Link: http://amigo.geneontology.org/amigo/term/GO:0006744
Set type: biological process
Association: gene-biological process associations from curated gene annotations
Measurement: association by literature curation

Genes (12):
- COQ7 (coenzyme Q7, hydroxylase)
- COQ2 (coenzyme Q2, polyprenyltransferase)
- COQ5 (coenzyme Q5, methyltransferase)
- PDSS1 (decaprenyl diphosphate synthase subunit 1)
- PDSS2 (decaprenyl diphosphate synthase subunit 2)
- COQ3 (coenzyme Q3, methyltransferase)
- COQ4 (coenzyme Q4)
- COQ8A (coenzyme Q8A)
- FDXR (ferredoxin reductase)
- UBIAD1 (UbiA prenyltransferase domain containing 1)
- COQ9 (coenzyme Q9)
- COQ6 (coenzyme Q6, monooxygenase)
